Pathway: PRPP biosynthesis
Species: Homo sapiens
Database: Biocyc, Enrichment Map gene sets
Identifier: PWY0-662

Genes (3):
- PRPS1 (phosphoribosyl pyrophosphate synthetase 1)
- PRPS1L1 (phosphoribosyl pyrophosphate synthetase 1 like 1)
- PRPS2 (phosphoribosyl pyrophosphate synthetase 2)
